Phenotype: Aplasia/Hypoplasia of the tibia
Species: Homo sapiens
Database: Human Phenotype Ontology gene annotations
Description: Absence or underdevelopment of the tibia.
Identifier: HP:0005772
Synonyms: Absent/hypoplastic tibia; Absent/small shankbone; Absent/small shinbone; Absent/underdeveloped shankbone; Absent/underdeveloped shinbone; Aplastic/hypoplastic tibia
Parent terms: is a Abnormal tibia morphology; is a Aplasia/hypoplasia involving bones of the lower limbs
Child terms with annotated genes: Short tibia (29); Rudimentary to absent tibiae (1); Absent tibia (9)

Genes with this phenotype in their diseases (5):
- LMBR1 (limb development membrane protein 1): Tibial hemimelia-polysyndactyly-triphalangeal thumb syndrome (ORPHA:988, very frequent)
- BHLHA9 (basic helix-loop-helix family member a9): Tibial aplasia-ectrodactyly syndrome (ORPHA:3329, frequent); Gollop-Wolfgang complex (ORPHA:1986, very frequent)
- TCTN3 (tectonic family member 3): Orofaciodigital syndrome type 4 (ORPHA:2753, very frequent)
- ZSWIM6 (zinc finger SWIM-type containing 6): Acromelic frontonasal dysplasia (ORPHA:1827, occasional)
- SHH (sonic hedgehog signaling molecule): Tibial hemimelia-polysyndactyly-triphalangeal thumb syndrome (ORPHA:988, very frequent)

Further genes annotated to more specific terms (31):
ALG12, ATP7A, BMPR1B, CEP120, CHD7, DLK1, DONSON, DYNC2H1, EIF4A3, FLNB, FLVCR1, GDF5, GeneID:105804841, GLI3, GPC6, HYLS1, IHH, INTU, LAMA5, LIFR, LONP1, MEG3, NEK1, PITX1, RTL1,
SHOX, SLC13A1, SLC31A1, SLC35A2, SMOC1, TBC1D32
